Organism: Homo sapiens
Source: Harmonizome dataset DrugBank Drug Targets
Set type: drug
Association: protein-drug associations by manual literature curation
Measurement: association by literature curation

Genes (21):
- FLT4 (fms related receptor tyrosine kinase 4)
- NTRK1 (neurotrophic receptor tyrosine kinase 1)
- FGFR1 (fibroblast growth factor receptor 1)
- BRAF (B-Raf proto-oncogene, serine/threonine kinase)
- RAF1 (Raf-1 proto-oncogene, serine/threonine kinase)
- FRK (fyn related Src family tyrosine kinase)
- MAPK11 (mitogen-activated protein kinase 11)
- ABL1 (ABL proto-oncogene 1, non-receptor tyrosine kinase)
- UGT1A9 (UDP glucuronosyltransferase family 1 member A9)
- UGT1A1 (UDP glucuronosyltransferase family 1 member A1)
- FGFR2 (fibroblast growth factor receptor 2)
- EPHA2 (EPH receptor A2)
- PDGFRA (platelet derived growth factor receptor alpha)
- PDGFRB (platelet derived growth factor receptor beta)
- TEK (TEK receptor tyrosine kinase)
- ABCG2 (ATP binding cassette subfamily G member 2 (JR blood group))
- KDR (kinase insert domain receptor)
- DDR2 (discoidin domain receptor tyrosine kinase 2)
- RET (ret proto-oncogene)
- FLT1 (fms related receptor tyrosine kinase 1)
- KIT (KIT proto-oncogene, receptor tyrosine kinase)

Gene list: Regorafenib
Link: http://www.drugbank.ca/drugs/DB08896
